maturity-onset diabetes of the young type 4
Rattus norvegicus, Rat Genome Database disease ontology annotations

A maturity-onset diabetes of the young that has material basis in mutation in the PDX1 gene on chromosome 13q12.2.

Identifier: DOID:0111103
Synonyms: maturity-onset diabetes of the young 4; maturity-onset diabetes of the young, type IV; MODY4; MODY, type 4
Parent terms: is a maturity-onset diabetes of the young
Evidence codes: ISO sequence orthology; ISS sequence or structural similarity

Genes annotated directly (1):
- Pdx1 (pancreatic and duodenal homeobox 1): ISO from OMIM; ISO from ClinVar PMID:10545530; ISO from CTD PMID:21115832; 1 more
